# resistance to chemicals: decreased (cyanamide)

Organism: Saccharomyces cerevisiae S288C
Source: Saccharomyces Genome Database phenotype annotations

Genes whose perturbation gives this phenotype (2):
- DDI2 (cyanamide hydratase): null, classical genetics PMID:25847245
- DDI3 (cyanamide hydratase): null, classical genetics PMID:25847245

Parent terms: is a resistance to chemicals: decreased
